Organism: Homo sapiens
Source: miEAA, miRPathDB GO Biological process mature

microRNAs (5):
- hsa-miR-1257
- hsa-miR-141-3p
- hsa-miR-145-5p
- hsa-miR-20a-5p
- hsa-miR-34a-3p

microRNA set: negative regulation of neuron projection regeneration
